# GOCC_SUPRAMOLECULAR_POLYMER

Organism: Homo sapiens
Source: MSigDB 2026.2.Hs, GO cellular component

supramolecular polymer

Members (918):
ABCC9, ABI2, ABLIM2, ABRA, ABRAXAS2, ACKR2, ACTA1, ACTA2, ACTB, ACTBL2, ACTC1, ACTG1, ACTG2, ACTL8, ACTN1, ACTN2, ACTN3, ACTN4, ADAMTSL3, ADAMTSL4, ADAMTSL5, ADORA2A, ADPRHL1, AFAP1, AHNAK,
AIF1, AIF1L, AK1, AKAP4, AKNA, AKNAD1, ALDOA, AMOT, ANK1, ANK2, ANK3, ANKRD1, ANKRD2, ANKRD23, ANXA1, APC, APC2, ARF1, ARFGEF2, ARHGAP18, ARHGAP4, ARHGAP6, ARHGEF2, ARHGEF25, ARL3,
ARL6, ARPC3, ASB2, ASPM, ATAT1, ATP2A1, ATP2B4, AURKA, AURKB, AURKC, AVIL, BAG2, BAG3, BAIAP2, BBLN, BCAS3, BCL10, BCL2L11, BEX4, BFSP1, BFSP2, BGN, BICD1, BIN1, BIRC5,
BLOC1S6, BMP10, BOD1, C10orf71, CA3, CACNA1C, CACNA1D, CACNA1S, CALD1, CALM1, CALM2, CALM3, CAMSAP1, CAMSAP2, CAMSAP3, CAPN3, CAPN6, CAPZB, CARMIL1, CASP1, CASP14, CASQ1, CASQ2, CAV3, CAVIN4,
CCDC57, CCDC66, CCSAP, CCT2, CCT3, CCT4, CCT5, CCT6A, CCT7, CCT8, CD2AP, CDK1, CDK2AP2, CDK5, CDK5R1, CDK5RAP2, CDK5RAP3, CENPE, CENPV, CEP162, CEP295, CEP57, CEP57L1, CFAP100, CFAP107,
CFAP126, CFAP141, CFAP144, CFAP161, CFAP20, CFAP206, CFAP210, CFAP276, CFAP45, CFAP52, CFAP53, CFAP68, CFAP77, CFAP90, CFAP95, CFAP96, CFL2, CHMP1A, CHMP1B, CHMP2A, CHMP2B, CHMP3, CHMP4A, CHMP4B, CHMP4BP1,
CHMP4C, CHMP5, CHMP6, CHMP7, CIMAP1A, CIMAP1D, CIMIP2A, CIMIP2B, CIMIP2C, CKAP5, CLASP1, CLASP2, CLDN11, CLIP1, CLIP2, CLIP3, CLIP4, CLMP, CLTA, CLTB, CLTC, CMYA5, CNP, COBL, COL16A1,
COL18A1, COL6A1, COL6A2, COL6A3, COL6A5, COL6A6, COL8A1, COL8A2, CORO1A, CORO1B, CORO1C, CORO2A, CORO2B, CORO6, CORO7, COTL1, CRHBP, CRYAB, CSNK1A1, CSNK1D, CSPP1, CSRP1, CSRP2, CSRP3, CTNNB1,
CTPS1, CTPS2, CTSH, CTTN, CUL3, CYLD, CYP2A6, DAG1, DCDC2, DCDC2B, DCDC2C, DCN, DCTN1, DCTN4, DCXR, DDX6, DEK, DES, DIAPH1, DIAPH2, DIAPH3, DISC1, DLG1, DLGAP2, DMD,
DMTN, DNAJA3, DNAJB4, DNAJB6, DNM1, DNM1L, DNM2, DNM3, DPP9, DPYSL2, DPYSL3, DRC4, DSP, DST, DUSP21, DUSP22, DVL1, DYNC1H1, DYNC1I2, DYNC1LI1, DYNC2H1, DYNC2LI1, DYNLT1, DYNLT3, DYRK1A,
EFCAB6, EFEMP1, EFEMP2, EFHB, EFHC1, EFHC2, EIF3A, EIF6, ELN, EMILIN1, EMILIN2, EMILIN3, EML1, EML3, EML4, ENKD1, ENKUR, ENO1, EPPK1, ESPN, EVPL, EZR, FAM110A, FAM161A, FAM161B,
FBF1, FBLN1, FBLN2, FBLN5, FBLN7, FBN1, FBN2, FBP2, FBXL22, FBXO22, FBXO32, FERMT2, FGF13, FHDC1, FHL2, FHL3, FHOD3, FKBP1A, FKBP1B, FLACC1, FLNA, FLNB, FLNC, FMN1, FN1,
FRG1, FSD1, FXR1, FYN, GAS2, GAS2L1, GAS2L2, GDPD2, GFAP, GGPS1, GJA1, GJB6, GLRX3, GPER1, GRAMD2B, GTSE1, HABP4, HAUS1, HAUS2, HAUS3, HAUS4, HAUS5, HAUS6, HAUS7, HAUS8,
HCK, HDAC6, HID1, HLA-DRB1, HNRNPU, HOMER1, HRC, HSPB1, HSPG2, HSPH1, HTR2A, IDO1, IFT70A, IFT70B, IGFN1, ILK, INA, INF2, IQGAP1, IQGAP2, ITGB1BP2, JAM3, JPH1, JPH2, JUP,
KAT2B, KATNAL1, KATNAL2, KATNB1, KCNA5, KCNAB2, KCNE1, KCNJ8, KCNN1, KCNN2, KCNN3, KCTD6, KEAP1, KIF11, KIF12, KIF13A, KIF13B, KIF14, KIF15, KIF16B, KIF17, KIF18A, KIF18B, KIF19, KIF1A,
KIF1B, KIF1C, KIF20A, KIF20B, KIF21A, KIF21B, KIF22, KIF23, KIF24, KIF25, KIF27, KIF28P, KIF2A, KIF2B, KIF2C, KIF3A, KIF3B, KIF3C, KIF4A, KIF5A, KIF5B, KIF5C, KIF6, KIF7, KIF9,
KIFAP3, KIFC1, KIFC2, KLHL21, KLHL22, KLHL40, KLHL41, KNSTRN, KNTC1, KPTN, KRT1, KRT10, KRT12, KRT13, KRT14, KRT15, KRT16, KRT17, KRT18, KRT19, KRT2, KRT20, KRT23, KRT24, KRT25,
KRT26, KRT27, KRT28, KRT3, KRT31, KRT32, KRT33A, KRT33B, KRT34, KRT35, KRT36, KRT37, KRT38, KRT39, KRT4, KRT40, KRT5, KRT6A, KRT6B, KRT6C, KRT7, KRT71, KRT72, KRT73, KRT74,
KRT75, KRT76, KRT77, KRT78, KRT79, KRT8, KRT80, KRT81, KRT82, KRT83, KRT84, KRT85, KRT86, KRT87P, KRT9, KRTAP1-1, KRTAP1-3, KRTAP1-4, KRTAP1-5, KRTAP10-1, KRTAP10-10, KRTAP10-11, KRTAP10-12, KRTAP10-2, KRTAP10-3,
KRTAP10-4, KRTAP10-5, KRTAP10-6, KRTAP10-7, KRTAP10-8, KRTAP10-9, KRTAP11-1, KRTAP12-1, KRTAP13-1, KRTAP13-2, KRTAP16-1, KRTAP2-1, KRTAP2-3, KRTAP2-4, KRTAP24-1, KRTAP25-1, KRTAP26-1, KRTAP27-1, KRTAP29-1, KRTAP3-1, KRTAP3-2, KRTAP3-3, KRTAP4-1, KRTAP4-11, KRTAP4-12,
KRTAP4-16, KRTAP4-2, KRTAP4-3, KRTAP4-4, KRTAP4-5, KRTAP4-6, KRTAP4-8, KRTAP4-9, KRTAP5-11, KRTAP9-2, KRTAP9-3, KRTAP9-4, KRTAP9-6, KRTAP9-7, KRTAP9-9, KY, LCP1, LDB3, LDLRAP1, LIMA1, LMAN1, LMNA, LMNB1, LMNTD2, LMOD1,
LMOD2, LMOD3, LOX, LOXL1, LOXL2, LOXL3, LOXL4, LRPPRC, LRRC10, LRRC39, LRRC49, LTBP1, LTBP2, LTBP3, LTBP4, LUZP1, MACF1, MAP10, MAP1A, MAP1B, MAP1S, MAP2K1, MAP2K2, MAP3K11, MAP4,
MAP6, MAP6D1, MAP7D2, MAP9, MAPRE1, MAPRE2, MAPRE3, MAPT, MARK2, MARK4, MATCAP1, MEFV, MFAP1, MFAP2, MFAP3, MFAP4, MFAP5, MICAL1, MID1, MID2, MISP, MMP2, MMRN1, MMRN2, MNS1,
MT3, MTA1, MTCL1, MTCL2, MTCL3, MTM1, MTMR12, MTUS2, MX1, MX2, MYBPC1, MYBPC2, MYBPC3, MYBPH, MYBPHL, MYH1, MYH10, MYH11, MYH13, MYH14, MYH15, MYH2, MYH3, MYH4, MYH6,
MYH7, MYH7B, MYH8, MYH9, MYL1, MYL11, MYL12B, MYL2, MYL3, MYL4, MYL5, MYL6B, MYL7, MYL9, MYLK2, MYO18A, MYO18B, MYO1A, MYO1B, MYO1C, MYO1H, MYO3A, MYO5A, MYO6, MYO9A,
MYO9B, MYOD1, MYOM1, MYOM2, MYOM3, MYOT, MYOZ1, MYOZ2, MYOZ3, MYPN, MYZAP, NARF, NAV3, NBR1, NCKAP1, NCKAP5, NCKAP5L, NCKIPSD, NDRG1, NEB, NEBL, NEFH, NEFL, NEFM, NES,
NEXN, NICN1, NIN, NME7, NOS1, NOS1AP, NRAP, NRP1, NUMA1, NUSAP1, OBSCN, OBSL1, ODAM, ODF1, OPA1, PACRG, PAFAH1B1, PAK1, PALLD, PARP4, PARVA, PARVB, PAWR, PDE4B, PDE4DIP,
PDLIM1, PDLIM2, PDLIM3, PDLIM4, PDLIM5, PDLIM7, PECAM1, PGM5, PIERCE1, PIERCE2, PKP1, PKP2, PLEC, PLK1, PLS1, PLS3, PNN, POF1B, POLB, POLR2M, POTEE, POTEF, POTEI, POTEJ, POTEKP,
PPL, PPP1R12A, PPP1R12B, PPP2R5A, PPP3CA, PPP3CB, PRC1, PRICKLE4, PRKD1, PRPH, PSMA6, PSRC1, PVALEF, PYCARD, PYROXD1, RAB11A, RAB3D, RAC1, RAC2, RAC3, RADIL, RCSD1, REEP1, REEP2, REEP3,
REEP4, REM1, RHOQ, RIBC1, RIBC2, RMDN1, RMDN2, RMDN3, RPL15, RSPH1, RTN2, RYR1, RYR2, RYR3, SAA1, SACK1H, SARM1, SAXO1, SAXO2, SAXO4, SCN1A, SCN3B, SCN5A, SCN8A, SCO1,
SCO2, SCTR, SDC4, SELENOS, SEPTIN9, SERP1, SH2B2, SHANK2, SHROOM4, SHTN1, SIMC1, SIRT2, SKA1, SKA2, SKA3, SLAIN1, SLAIN2, SLC1A4, SLC2A1, SLC4A1, SLC8A1, SLC8A3, SLMAP, SMN1, SMN2,
SMPX, SMTNL1, SNCA, SNPH, SORBS2, SPACA9, SPAG5, SPAG8, SPAST, SPECC1, SPECC1L, SPEF1, SPMIP10, SPMIP11, SPMIP6, SPMIP8, SPMIP9, SPTAN1, SPTBN1, SPTBN4, SQSTM1, SRC, SRI, SRPRB, SSNA1,
STUB1, STYXL2, SVIL, SYBU, SYNC, SYNE1, SYNE2, SYNJ1, SYNM, SYNPO, SYNPO2, SYNPO2L, TACC3, TBCB, TBCC, TBCD, TBCE, TCAP, TCHP, TCP1, TCP11L1, TEK, TEKT1, TEKT2, TEKT3,
TEKT4, TEKT5, TEKTIP1, TEKTL1, TGFBI, THSD4, TLK2, TMEM214, TMEM232, TMOD1, TMOD2, TMOD3, TMOD4, TMSB15A, TMSB15B, TMSB15C, TNK2, TNNC1, TNNC2, TNNI1, TNNI2, TNNI3, TNNT1, TNNT2, TNNT3,
TOGARAM1, TOGARAM2, TPGS1, TPGS2, TPM1, TPM2, TPM3, TPM4, TPPP, TPPP2, TPPP3, TPT1, TPX2, TRIM32, TRIM54, TRIM55, TRIM63, TRPV4, TSC1, TTL, TTLL1, TTN, TUBA1A, TUBA1B, TUBA1C,
TUBA3C, TUBA3D, TUBA3E, TUBA4A, TUBA4B, TUBA8, TUBAL3, TUBB, TUBB1, TUBB2A, TUBB2B, TUBB3, TUBB4A, TUBB4B, TUBB6, TUBB8, TUBB8B, TUBD1, TUBE1, TUBG1, TUBG2, TUBGCP2, TUBGCP3, TUFT1, TWF1,
TWF2, UNC45B, UPP2, VCAN, VCL, VIM, VMAC, VPS18, VTN, WAS, WDR47, WHRN, WIPF1, XIRP2, YES1, ZNF804A, ZW10, ZWILCH

Exact source: GO:0099081
